Phenotype: 4-5 toe cutaneous syndactyly
Species: Homo sapiens
Database: Human Phenotype Ontology gene annotations
Description: A soft tissue continuity in the anteroposterior axis between the toes 4 and 5.
Identifier: HP:6000503
Parent terms: is a 4-5 toe syndactyly; is a Cutaneous syndactyly of toes

Genes with this phenotype in their diseases (2):
- PSMD12 (proteasome 26S subunit, non-ATPase 12): Stankiewicz-Isidor syndrome (OMIM:617516, 3/6)
- TOP2B (DNA topoisomerase II beta): B-cell immunodeficiency, distal limb anomalies, and urogenital malformations (OMIM:609296, 1/1)
